Organism: Mus musculus
Source: Mouse Genome Informatics, Mammalian Phenotype annotations of single-gene genotypes

Genes whose perturbation gives this phenotype (4):
- Adora3 (adenosine A3 receptor): Adora3<tm1Jbsn>/Adora3<tm1Jbsn> PMID:12202525
- Best2 (bestrophin 2): Best2<tm1Dgen>/Best2<tm1Dgen> PMID:18385076; Best2<tm1Dgen>/Best2<+> PMID:18385076
- Rock1 (Rho-associated coiled-coil containing protein kinase 1): Rock1<tm1Lex>/Rock1<tm1Lex> PMID:19456252
- Rock2 (Rho-associated coiled-coil containing protein kinase 2): Rock2<Gt(OST440776)Lex>/Rock2<Gt(OST440776)Lex> PMID:19456252

Phenotype: ocular hypotension
abnormally low intraocular pressure
Identifier: MP:0005260
Parent terms: is a abnormal intraocular pressure
